Gene list: Dimerization of procaspase-8
Species: Homo sapiens
Database: Harmonizome dataset Reactome Pathways 2024
Link: https://reactome.org/PathwayBrowser/#/R-HSA-69416
Set type: pathway
Association: protein-pathway associations from curated pathways
Measurement: association by literature curation

Genes (11):
- CASP8 (caspase 8)
- CFLAR (CASP8 and FADD like apoptosis regulator)
- FADD (Fas associated via death domain)
- FAS (Fas cell surface death receptor)
- FASLG (Fas ligand)
- RIPK1 (receptor interacting serine/threonine kinase 1)
- TNFRSF10A (TNF receptor superfamily member 10a)
- TNFRSF10B (TNF receptor superfamily member 10b)
- TNFSF10 (TNF superfamily member 10)
- TRADD (TNFRSF1A associated via death domain)
- TRAF2 (TNF receptor associated factor 2)
